Gene set: ovulation cycle
Species: Homo sapiens
Database: Harmonizome dataset GO Biological Process Annotations 2015
Description: The type of sexual cycle seen in females, often with physiologic changes in the endometrium that recur at regular intervals during the reproductive years. (Gene Ontology, GO_0042698)
Link: http://amigo.geneontology.org/amigo/term/GO:0042698
Set type: biological process

Genes (9):
- SERPINF1 (serpin family F member 1)
- BMPR1B (bone morphogenetic protein receptor type 1B)
- NCOA1 (nuclear receptor coactivator 1)
- GNRH1 (gonadotropin releasing hormone 1)
- NHLH2 (nescient helix-loop-helix 2)
- TIMP4 (TIMP metallopeptidase inhibitor 4)
- AXL (AXL receptor tyrosine kinase)
- TYRO3 (TYRO3 protein tyrosine kinase)
- EGFR (epidermal growth factor receptor)
